# VIDUPIPRANT

Organism: Homo sapiens
Source: Probes & Drugs

Targets (4):
- CAPN1 (calpain 1): biochemical pActivity 5.12
- CYP2C8 (cytochrome P450 family 2 subfamily C member 8): biochemical pActivity 5.51
- PTGDR2 (prostaglandin D2 receptor 2): modulator, antagonist; biochemical pActivity 8.52; cellular pActivity 8.31
- PTGDR (prostaglandin D2 receptor): modulator, antagonist; biochemical pActivity 8.4; cellular pActivity 7.93; drug target
